Set: PMC4461287-pone.0127216.s008.xlsx-Th1-Th2 BOOLEAN FUNCTIONS-FOXP3 FOXP3
Species: Homo sapiens
Database: Enrichr library Rummagene transcription factors
Study: PMC4461287
Set type: gene sets mined from supplementary tables of open-access papers
Resource: https://rummagene.com/

Genes (26):
SOCS1, IL2, IL23R, IFNG, IL10RA, IL18, IL10, JAK1, TGFB1, IFNAR1, IL6R, IFNGR1, IL17A, STAT1, IL4R, IL4, STAT3, IL2RA, STAT6, TBX21, GATA3, STAT4, JAK3, IRAK1, IFNB1,
IL6
